Relations of Homo sapiens C1orf198 in MSigDB transcription factor motif sets, through Pathway Commons

C1orf198 has its expression controlled by CBFA2T2; CBFA2T3; RUNX1.